Organism: Mus musculus
Source: MSigDB 2026.2.Mm, Mammalian Phenotype Ontology

Members (58):
- Btla (B and T lymphocyte associated)
- Cacnb4 (calcium channel, voltage-dependent, beta 4 subunit)
- Ccl17 (C-C motif chemokine ligand 17)
- Ccr1 (C-C motif chemokine receptor 1)
- Ccr4 (C-C motif chemokine receptor 4)
- Ccr5 (C-C motif chemokine receptor 5)
- Cd200r1 (CD200 receptor 1)
- Cd276 (CD276 antigen)
- Cd28 (CD28 antigen)
- Cd40 (CD40 antigen)
- Cd8a (CD8 subunit alpha)
- Cx3cr1 (C-X3-C motif chemokine receptor 1)
- Cxcr3 (C-X-C motif chemokine receptor 3)
- Cytip (cytohesin 1 interacting protein)
- Fgf7 (fibroblast growth factor 7)
- Fgl2 (fibrinogen-like protein 2)
- Flt3l (FMS-like tyrosine kinase 3 ligand)
- Foxn1 (forkhead box N1)
- Ggta1 (glycoprotein galactosyltransferase alpha 1, 3)
- Gimap5 (GTPase, IMAP family member 5)
- Greb1 (gene regulated by estrogen in breast cancer protein)
- H2-Ab1 (histocompatibility 2, class II antigen A, beta 1)
- Ifng (interferon gamma)
- Ifngr1 (interferon gamma receptor 1)
- Il10 (interleukin 10)
- Il13 (interleukin 13)
- Il2 (interleukin 2)
- Il2rb (interleukin 2 receptor, beta chain)
- Inpp5d (inositol polyphosphate-5-phosphatase D)
- Ins2 (insulin II)
- Kit (Kit proto-oncogene receptor tyrosine kinase)
- Kitl (kit ligand)
- Lilrb4a (leukocyte immunoglobulin-like receptor, subfamily B, member 4A)
- Lrba (LPS-responsive beige-like anchor)
- Map3k14 (mitogen-activated protein kinase kinase kinase 14)
- Map7 (microtubule-associated protein 7)
- Mertk (MER proto-oncogene tyrosine kinase)
- Mfsd6 (major facilitator superfamily domain containing 6)
- Mir301 (microRNA 301)
- Nfatc1 (nuclear factor of activated T cells, cytoplasmic, calcineurin dependent 1)
- Nos2 (nitric oxide synthase 2, inducible)
- Pdcd1 (programmed cell death 1)
- Pirb (paired Ig-like receptor B)
- Prkcd (protein kinase C, delta)
- Prkdc (protein kinase, DNA activated, catalytic polypeptide)
- Rag2 (recombination activating gene 2)
- Sash3 (SAM and SH3 domain containing 3)
- Sucnr1 (succinate receptor 1)
- Tcf12 (transcription factor 12)
- Tlr5 (toll-like receptor 5)
- Tnf (tumor necrosis factor)
- Tnfrsf13c (tumor necrosis factor receptor superfamily, member 13c)
- Tnfrsf14 (tumor necrosis factor receptor superfamily, member 14 (herpesvirus entry mediator))
- Tnfrsf8 (tumor necrosis factor receptor superfamily, member 8)
- Tnfsf13b (tumor necrosis factor (ligand) superfamily, member 13b)
- Tnfsf14 (tumor necrosis factor (ligand) superfamily, member 14)
- Tnfsf8 (tumor necrosis factor (ligand) superfamily, member 8)
- Zbtb7a (zinc finger and BTB domain containing 7a)

Gene set: MP_ABNORMAL_RESPONSE_TO_TRANSPLANT
anomaly in the body's reaction to the grafting of organs, tissues, or cells taken from the same individual for another area of the body or from another individual
Exact source: MP:0005671
